# chr12 19307340 19307833

Organism: Rattus norvegicus
Source: miEAA, miRBase Cluster precursor

microRNAs (3):
rno-mir-25, rno-mir-93, rno-mir-106b
